Gene list: Abnormal Sperm Annulus Morphology MP:0009834
Species: Mus musculus
Database: Enrichr library MGI Mammalian Phenotype Level 4 2024
Set type: genes associated with a phenotype
Resource: http://www.informatics.jax.org/

Genes (14):
Actl7b, Atat1, Baz1a, Ccnyl1, Cdk16, Ddhd1, Dnah2, Eno4, Prss50, Septin12, Slc26a8, Slirp, Spata6, Ttc21a
